# 2-Ethylhexyl 2-cyano-3,3-diphenylacrylate

Organism: Homo sapiens
Source: DSigDB
Evidence: PubChem bioassay activity

Targets (9):
- NR1I2 (nuclear receptor subfamily 1 group I member 2): Potency 2.8184 uM
- AR (androgen receptor): Ratio Potency (uM) 21.8778 uM; Potency 44.6684 uM
- DRD3 (dopamine receptor D3)
- APAF1 (apoptotic peptidase activating factor 1)
- CYP19A1 (cytochrome P450 family 19 subfamily A member 1)
- TDP1 (tyrosyl-DNA phosphodiesterase 1): Potency 18.3564 uM
- NFE2L2 (NFE2 like bZIP transcription factor 2): Ratio Potency (uM) 54.4827 uM
- MAPT (microtubule associated protein tau)
- NR1H4 (nuclear receptor subfamily 1 group H member 4)
